# rhombomere 7 ventricular layer

Organism: Mus musculus
Source: Alliance of Genome Resources curated wild-type expression
Aspect: anatomical structure

Genes expressed here (3):
- Nkx6-1 (NK6 homeobox 1): (TS17, RNA in situ) PMID:17026983
- Phox2b (paired-like homeobox 2b): (TS17, immunohistochemistry) PMID:14627719
- Isl1 (ISL1 transcription factor, LIM/homeodomain): (TS17, immunohistochemistry) PMID:14627719

Identifier: EMAPA:16792
Parent terms: is a rhombomere ventricular layer; part of rhombomere 7 lateral wall
